Gene set: Ichthyosis with hypotrichosis autosomal recessive
Species: Homo sapiens
Database: Enrichr library Rare Diseases AutoRIF ARCHS4 Predictions
Set type: genes associated with a disease
Resource: https://amp.pharm.mssm.edu/geneshot/

Genes (200):
KRT78, SLURP1, SERPINB12, LCE2D, SPRR2B, LGALS7B, PLA2G4E, KRT14, KRT6A, FOXN1, GRHL1, LCE6A, NHSL3, DUOXA1, KLK8, NECTIN1, SERPINB5, SPINK5, ASPRV1, LCE1E, PROM2, RAPGEFL1, PKP3, LCE2A, CERS3,
KRT23, WFDC12, ARHGEF37, AADACL2, SACK1C, IL36G, FAM25BP, TP63, FLG, ALOX12B, CLDN1, CDC42BPG, KCNK7, DCD, SPRR2G, GRHL2, PLA2G4D, DSC2, SPRR1B, LCE1B, SLC10A6, TMPRSS13, CTC-518B2.8, CARD18, MAB21L4,
IVL, ABCA12, PGLYRP4, EPPK1, RNASE7, CASP14, SDR9C7, RP1-20N18.10, IRF6, IL36RN, WFDC5, DSC1, ZNF750, SERPINB7, TRIM29, SERPINB13, PKP1, GRHL3, SERPINA12, TMEM86A, IL37, C1orf116, FAM25G, KPRP, MYO5B,
PI3, RAB25, CALML5, KRT1, BPIFC, ESRP2, EPS8L1, EVPL, NCCRP1, HR, LCE1F, CALML3, SPINT1, LCE3E, SACK1B, LY6D, KRT6B, SDC1, PNLIPRP3, EHF, GJB2, ALDH3B2, KRTDAP, KLK13, KRT6C,
KRT10, IL20RB, SPRR2F, ALOXE3, CAPNS2, SPRR2E, LCE2C, TACSTD2, DSC3, NLRP10, ADGRF4, PGLYRP3, LGALS7, ANXA8L1, CDSN, LIPM, GSDMC, GJB4, LCE1C, RDH12, LCE1A, SH3RF2, TNS4, TMEM79, LCE5A,
AHNAK2, PLA2G2F, CST6, LAD1, GJB5, POF1B, MTRNR2L2, IFFO2, NECTIN4, LY6G6C, PSAPL1, DEFB4A, KLK10, SDR16C5, SPRR2A, CSTA, TMPRSS11D, SFN, DSG3, PPL, FAT2, SULT2B1, DSG1, KLF5, GJB3,
KRT2, SPRR2D, KRT77, DSP, ALS2CL, SBSN, GJB6, LCE2B, DEFB4B, EPN3, DMKN, AQP3, CNFN, SERPINB4, CWH43, PLA2G4F, JUP, XKRX, GLTP, CLCA2, SACK1G, BNIPL, LCE3D, TGM1, HAL,
SCEL, CDHR1, COL17A1, PERP, CRCT1, KPLCE, SPRR1A, SDCBP2, KRT16, PRSS22, S100A7, RNF39, PPP1R13L, XG, DEFB103B, FAM25A, CRYBG2, LYPD3, A2ML1, KLK5, GSDMA, S100A7A, KLK7, FLG2, LORICRIN
